Gene set: RXRA human tf ARCHS4 coexpression
Species: Homo sapiens
Database: Enrichr library ARCHS4 TFs Coexp
Set type: genes whose expression correlates most with the named gene across public RNA-seq samples
Resource: http://amp.pharm.mssm.edu/archs4

Genes (299):
ARHGEF18, MYD88, PITPNM1, SLC12A9, WDTC1, CYP4F3, KDM6B, PPM1M, HCLS1, LILRA1, ATG2A, LSP1, ZDHHC18, TOM1, TGFB1, ZNF467, TRIM8, PPP1R9B, MINK1, TRIM25, C19orf38, YPEL3, MOB3A, FURIN, ADGRG3,
COTL1, FBRS, APH1A, ICAM3, JAML, AXIN1, ARHGAP9, HLA-C, CYTH4, TLR8, TRAPPC14, ATG16L2, PPP1R12C, SIRPB2, MPEG1, TYMP, SLC6A6, OGDH, CD300LB, MGAT1, PBX2, CEACAM3, SH3BP2, SHKBP1, PLXNB2,
LASP1, STAT6, SIGLEC9, MBD6, PXN, SLC45A4, SECTM1, CEBPD, LFNG, OGFR, TNFRSF1B, STK40, SPI1, SIPA1, PACSIN2, HK3, GRK2, FLII, MYO9B, LITAF, MYO1F, TFE3, RPS6KA4, MAP3K3, MARK2,
USP19, GAA, ARHGEF11, DHX34, FRAT2, SH3BP1, C1RL, VSIR, ARAP1, SMAP2, DOK3, BCL6, KLF13, PPP6R1, TYROBP, GNAI2, PRKCD, ADAM8, FOXO4, HLA-A, NLRC4, LILRA6, CIC, ABCD1, PLEKHO2,
CEBPB, LRP10, USF2, VPS37C, INPPL1, LRCH4, RAB5C, SIRPB1, TLN1, LILRB3, RPS6KA1, HLA-E, PREX1, ZNF316, RGL2, MMP25, CTDSP2, WDR81, HNRNPUL2-BSCL2, GRK6, TCIRG1, FBXW5, NFAM1, ZDHHC7, FAM157A,
PTAFR, NADK, FAM53B, IQSEC1, P2RY13, RAB35, CCR3, IL6R, ULK1, FKBP15, PTPRJ, PIK3CD, EML3, CLCN7, LRRC25, CTDNEP1, FGD3, CSK, GRN, ACSL1, RAB43, FMNL1, PLCB2, THEMIS2, HCK,
SUN2, CHST15, CSF2RB, ARHGAP4, TAOK2, FCGR3A, ITPK1, NCF1, CFP, AC018755.18, TNFRSF14, CHMP4B, PPP1R18, ARAP3, STAT5B, ARHGAP45, SH3BP5L, ZNF865, CCR1, NCF4, KCNQ1, IMPDH1, ADGRE1, PILRA, FCGR3B,
DNASE1L1, AGPAT3, DPEP2, NUCB1, AKT1, NOD2, DNM2, MAPKAPK2, ALOX5, UPF1, CPPED1, PNPLA6, EVI2B, ADGRE3, GPSM3, MKNK2, PRKACA, ESRRA, PNPLA2, CTSS, NBEAL2, CYBB, MAN2B1, FKBP8, TSC22D4,
GMIP, SLC2A4RG, PLEKHM2, KHNYN, CXCR1, PLBD1, IL13RA1, TLR2, TFEB, PLEKHG3, TMEM164, HLA-B, TMEM127, TMEM250, STXBP2, SSH3, IL17RA, RARA, TNFSF12, CTDSP1, RAB1B, PIK3R5, MED25, ITGAM, LILRB2,
SIGLEC5, ABCA7, ABTB1, OSCAR, DENND4B, UBXN6, NCF1C, MSRB1, FPR1, RASGRP4, RAPGEF1, MAP3K11, EFHD2, ITGAX, WAS, RNPEPL1, FPR2, PHC2, NCF2, ZNF710, EHBP1L1, RNF166, FHOD1, AQP9, GNB2,
CYBA, ATXN7L3, GRINA, ITGB2, PCNX3, ANXA11, BCL3, FRAT1, FGR, SEPTIN9, CLEC7A, GAK, FCN1, IGF2R, TYK2, SBNO2, PACS1, PSTPIP1, ARHGAP30, ANAPC2, DYSF, TMEM259, FLOT2, FCGRT, ARRB2,
ZYX, SLC46A2, XPO6, MNDA, ITM2B, TNFRSF10C, SIRPA, TREM1, ARHGAP27, ISY1-RAB43, VASP, CSNK1G2, ADGRE5, CXCR2, TNFRSF1A, RASSF2, R3HDM4, CENPB, C5AR1, MAP7D1, MBOAT7, GIMAP8, AP5B1, GLT1D1
